primary coenzyme Q10 deficiency 5
Rattus norvegicus, Alliance of Genome Resources disease annotations

A primary coenzyme Q10 deficiency that has material basis in an autosomal recessive mutation of the COQ9 gene on chromosome 16q21.

Identifier: DOID:0070242
Synonyms: COQ10D5; COQ9-RELATED CONDITION; COQ9-RELATED DISORDERS; encephalopathy-hypertrophic cardiomyopathy-renal tubular disease syndrome; ORDO:319678
Parent terms: is a coenzyme Q10 deficiency disease
Evidence codes: IEA electronic annotation

Associated genes (1):
- Coq9 (coenzyme Q9): implicated via orthology, IEA based on COQ9 (Hsa)
